Organism: Homo sapiens
Source: Harmonizome dataset HMDB Metabolites of Enzymes
Set type: metabolite
Association: protein-metabolite associations by manual literature curation
Measurement: association by literature curation

Genes (34):
APOA1, APOA4, APOA5, APOB, APOC3, APOE, CD36, CEL, CES1, CETP, CPT1A, CPT1B, CPT2, DGAT1, DGAT2, LIPA, LIPC, LIPE, LIPF, LIPG, LPL, MGLL, MOGAT1, MOGAT2, MOGAT3,
MTTP, P4HB, PLB1, PNLIP, PNLIPRP1, PNLIPRP2, PNPLA3, PNPLA4, SLC27A1

Gene list: TG(15:0/18:4(6Z,9Z,12Z,15Z)/20:4(8Z,11Z,14Z,17Z))
Link: http://www.hmdb.ca/metabolites/HMDB43680
